Organism: Gallus gallus
Source: Gene Ontology annotations
Aspect: biological process
Evidence codes: IEA electronic annotation

Genes annotated directly (1):
- FOXN4 (forkhead box N4): involved in, IEA

Further genes annotated to more specific terms (2):
ASCL1, DLL4

GO term: ventral spinal cord interneuron differentiation
The process in which neuroepithelial cells in the neural tube acquire specialized structural and/or functional features of ventral spinal cord interneurons. Ventral spinal cord interneurons are cells located in the ventral portion of the spinal cord that transmit signals between sensory and motor neurons and are required for reflexive responses. Differentiation includes the processes involved in commitment of a cell to a specific fate.
Identifier: GO:0021514
Parent terms: is a cell differentiation in spinal cord; is a central nervous system neuron differentiation; part of ventral spinal cord development
Child terms with annotated genes: ventral spinal cord interneuron fate commitment (3)
